Organism: Homo sapiens
Source: ChEA3 tissue library, prostate
Content: genes co-expressed with the factor in samples of this tissue

Co-expressed genes (300):
GPRASP1, TET2, CHD9, REV3L, MTMR10, ZNF532, ZMAT1, CFLAR, ZBTB20, MBD5, ARID1B, ZNF841, DDX17, MAML2, TSHZ2, UTY, FAM120B, BAZ2B, SYTL4, DMD, RGPD6, INO80D, NKTR, ZNF662, MPDZ,
PBX1, PLEKHA5, LPP, CARINH, SYNPO2, SHPRH, WDR27, SPDYE16, BLTP1, ALG13, UTRN, ELK4, HOOK3, ARMCX4, ZNF292, AHI1, ATXN1, ABCA5, ZNF814, PLA2R1, TNRC6B, POU5F2, APOL4, RORA, SLC25A27,
SMG1, RIC3, ZNF83, NPIPB4, ENOSF1, MAGI2, ALPK1, ZNF280D, ZNF493, SORBS2, AC009060.1, RP11-124L9.2, RUFY3, ERVW-1, PPP1R12B, SECISBP2, ZNF224, ACOT11, ANKRD36, PAPPA, GK5, CCDC125, N4BP2L2, ARL17B, NPHP3,
MYO9A, RP11-274B21.1, GTF2IRD2, MACF1, UNC80, UBN2, ZNF333, AOPEP, MDM4, GARRE1, SETBP1, ZNF331, ZNF562, ZNF483, KIAA0825, NFAT5, ZNF587B, CSPG4P12, CFAP44, KANSL1, TIGD1, AC073333.1, GPM6B, KDM5D, DOP1A,
SMAD2, KLF8, NOTCH2NLA, GRK3, ZNF589, SMG6, REL, TVP23C, ATXN3, ECHDC2, ZNF655, PHC3, SYNE1, RGPD5, MLYCD, ZNF587, CLEC2D, CHD2, LRCH3, B4GALNT2, ZNF875, CREBRF, MRTFB, AASS, TBCK,
FGF13, USP34, GTF2IRD2B, ABCA8, LRRC37A3, MAPK10, AFF1, PNISR, ZNF445, MPPED2, EFHC1, POLR2J3, RP11-9J18.1, SMG1P3, MEIS1, SLMAP, WDFY3, ZNF417, WTIP, THADA, NHSL2, COL4A3, ABO, ITGA1, SMAD4,
ASPA, TIAM2, GOLGA8N, NOPCHAP1, RP11-188C12.2, STAG3, ATXN7, BNC2, FAM241A, TAS2R30, PARP8, GOLGA2P5, DPY19L3, SPDYE15, SMG1P1, LRRTM2, FARP1, TPM1, AGO3, LRP2BP, ZNF586, CATSPER2, CDRT4, RP11-437B10.1, ASH1L,
CENPC, STARD9, ZFP14, HLA-DQA1, PCSK7, AP000347.2, AKR1B15, TXLNGY, NBPF19, LSAMP, NAIP, TRIM38, KANSL1L, ZNF407, EPC1, MED28, DMTF1, OPHN1, ZNF528, RNF180, SPATA31G1, ZNF462, HLA-L, ZNF790, CEP95,
TAB3, AFDN, PARP11, ZNF621, LHFPL5, ZNF277, AMN1, CACNB4, FRMD4A, MYOCD, DIP2C-AS1, ZNF33A, EFCAB13, UBAP1L, CRISPLD2, ICA1L, GSTM2, CPLANE1, CFAP70, ANKRD36B, PTCHD1, OLA1P3, ZNF470, KMT2A, ZKSCAN1,
TTLL3, PREX2, SPATA6L, ZNF160, KMT2C, ZNF571, ABCA6, BCL2, AUTS2, KLRD1, SBF2, BCAS3, ZNF274, CACNB2, AL023806.1, PLAGL1, HELB, VPS13D, ABI2, PTGR3, ZNF667, CGNL1, NFIB, CC2D2A, RBM47,
ZNF506, L3MBTL1, RBMS3, ZNF606, WSB1, SMG1P7, AKAP19, SATB1, ATAD2B, OGT, FAM47E, CARD8, BIRC6, PIEZO2, BBIP1, PDE5A, SLC22A5, SLFN12L, CYB5R4, INTS6, TCF4, C12orf76, ZNF431, ZNF577, AKAP13,
PFN1P2, ABCA9, RABGAP1L, ADAM32, PARD3B, MYLK, ZNF891, TUT4, SLC8A1, KIAA1217, AL136097.1, RAB11FIP1P1, NXNL2, TNS1, GALR1, TACC1, RP11-226E21.4, SCN7A, RREB1, EGR1, FBXL20, CLASP2, ATF7IP, SHROOM4, FSIP2

Transcription factor: ZNF334 (zinc finger protein 334)
